# TMEM25

Organism: Homo sapiens
Source: miEAA, NPInter mature

microRNAs (52):
- hsa-miR-519d-3p
- hsa-miR-372-3p
- hsa-miR-621
- hsa-miR-15b-5p
- hsa-miR-518a-3p
- hsa-miR-520e-3p
- hsa-miR-106b-3p
- hsa-miR-1272
- hsa-miR-29b-2-5p
- hsa-miR-302b-3p
- hsa-miR-526b-3p
- hsa-miR-20b-3p
- hsa-miR-497-3p
- hsa-miR-103a-2-5p
- hsa-miR-17-3p
- hsa-miR-424-5p
- hsa-miR-527
- hsa-miR-296-3p
- hsa-miR-302a-3p
- hsa-miR-636
- hsa-miR-302e
- hsa-miR-106a-3p
- hsa-miR-2113
- hsa-miR-1256
- hsa-miR-301b-3p
- hsa-miR-302c-3p
- hsa-miR-19b-1-5p
- hsa-miR-590-3p
- hsa-miR-302d-3p
- hsa-miR-373-3p
- hsa-miR-544a
- hsa-miR-195-3p
- hsa-miR-1322
- hsa-miR-520c-3p
- hsa-miR-520a-3p
- hsa-miR-520b-3p
- hsa-miR-548p
- hsa-miR-490-3p
- hsa-miR-449b-3p
- hsa-miR-19a-3p
- hsa-miR-1202
- hsa-miR-20a-3p
- hsa-miR-16-1-3p
- hsa-miR-933
- hsa-miR-612
- hsa-miR-520d-3p
- hsa-miR-218-1-3p
- hsa-miR-503-3p
- hsa-miR-1226-3p
- hsa-miR-545-3p
- hsa-miR-153-3p
- hsa-miR-93-3p
